Compound: WAY-323699
Species: Homo sapiens
Database: Probes & Drugs

Targets (5):
- ALDH1A1 (aldehyde dehydrogenase 1 family member A1): biochemical pActivity 4.72
- GAA (alpha glucosidase): biochemical pActivity 4.55
- HSD17B10 (hydroxysteroid 17-beta dehydrogenase 10): biochemical pActivity 4.7
- MAPT (microtubule associated protein tau): biochemical pActivity 4.8
- MEX-5: biochemical pActivity 5.18
